diacylglycerol metabolic process
Rattus norvegicus, Gene Ontology annotations

The chemical reactions and pathways involving diacylglycerol, a glyceride in which any two of the R groups (positions not specified) are acyl groups while the remaining R group can be either H or an alkyl group.

Identifier: GO:0046339
Synonyms: diacylglycerol metabolism; diglyceride metabolism
Parent terms: is a acylglycerol metabolic process
Child terms with annotated genes: diacylglycerol biosynthetic process (7); diacylglycerol catabolic process (7)
Aspect: biological process
Evidence codes: IBA biological aspect of ancestor; IDA direct assay; IEA electronic annotation; IMP mutant phenotype; ISO sequence orthology; ISS sequence or structural similarity

Genes annotated directly (13):
- Dgat1 (diacylglycerol O-acyltransferase 1): involved in, ISS; ISO
- Dgat2 (diacylglycerol O-acyltransferase 2): involved in, IMP PMID:17526931; IBA; IEA; ISO
- Dgka (diacylglycerol kinase, alpha): involved in, ISS; IBA; ISO
- Dgkb (diacylglycerol kinase, beta): involved in, IDA PMID:23949095; IBA
- Dgkd (diacylglycerol kinase, delta): involved in, IEA; ISO
- Dgke (diacylglycerol kinase epsilon): involved in, IEA; ISO
- Dgkg (diacylglycerol kinase, gamma): involved in, ISS; IBA; ISO
- Dgkh (diacylglycerol kinase, eta): involved in, IBA; IEA; ISO
- Dgki (diacylglycerol kinase, iota): involved in, IDA PMID:15024004; IBA
- Dgkk (diacylglycerol kinase kappa): involved in, IBA; IEA; ISO
- Dgkq (diacylglycerol kinase, theta): involved in, ISS; ISO
- Dgkz (diacylglycerol kinase zeta): involved in, ISS; IBA; ISO
- Gpat4 (glycerol-3-phosphate acyltransferase 4): acts upstream of or within, ISO

Further genes annotated to more specific terms (12):
- Aadac (arylacetamide deacetylase)
- Apoa2 (apolipoprotein A2)
- Dagla (diacylglycerol lipase, alpha)
- Daglb (diacylglycerol lipase, beta)
- Gpam (glycerol-3-phosphate acyltransferase, mitochondrial)
- Lipe (lipase E, hormone sensitive type)
- Mogat1 (monoacylglycerol O-acyltransferase 1)
- Mogat2 (monoacylglycerol O-acyltransferase 2)
- Pla2g15 (phospholipase A2, group XV)
- Plb1 (phospholipase B1)
- Plce1 (phospholipase C, epsilon 1)
- Pnpla2 (patatin like domain 2, triacylglycerol lipase)
